# T-47D

Organism: Homo sapiens
Source: Enrichr library DepMap CRISPR GeneDependency CellLines 2023
Set type: genes whose CRISPR knockout reduces the fitness of a cancer cell line
Resource: https://depmap.org/

Genes (488):
AARS2 ADNP ADSS2 AGAP2 AKT1 AP1G1 APC ARF1 ARID1B ARID2 ARMC5 ASH1L ATG9A ATIC ATP5ME ATP5MG ATP5PF ATXN7L3 AURKAIP1 BAP1 BBLN BCL6 BCS1L BET1 BIRC6
BOLA3 BRMS1 BRPF1 C1orf122 C1QBP C2orf68 CA5A CAD CAMLG CARS2 CCDC12 CDC25B CDC42SE1 CDCA3 CEP131 CEP43 CEP85 CERS2 CFAP410 CHCHD3 CHD8 CITED2 CLPP CLPX CLUH
CNIH4 CNOT9 COA7 COASY COG4 COIL COQ2 COX10 COX11 COX18 COX4I1 COX5B COX6B1 COX6C COXFA4 CPAMD8 CS CSDE1 CSH2 CTC1 CXADR CYC1 CYP21A2 DARS2 DDX28
DHX30 DIP2B DLD DLST DMAC1 DNAJA1 DNAJC30 DOT1L DPY30 EARS2 ECSIT EEF1A1 EHMT2 EIF4E2 ELF2 EMC4 ENO1 ENSA EP300 ERAL1 ERBB2 ESR1 FAAP100 FAF2 FAM168A
FAM222B FANCD2 FAR2 FARS2 FBLIM1 FCGR1A FDX1 FOXA1 FOXK1 FOXM1 FOXO3 FOXRED1 FPGS FRRS1 GADD45GIP1 GART GATA3 GET1 GET4 GFM2 GGT1 GJA3 GLIPR1L1 GLRX5 GMNN
GRAP GRHL2 GRSF1 GTF3C6 H2BC26 HAP1 HAPLN2 HAX1 HECTD1 HNRNPA1 HNRNPA2B1 HOXC5 HSD17B10 HSD17B12 HSF1 HSPA6 IBA57 IMMT IMPDH2 INHBE INTS10 INTS14 INTS4 IPPK IST1
ITGB5 ITPK1 KAT2A KAT6A KATNB1 KDSR KIAA1143 KIF22 KIFBP KLF7 KMT2A KMT2D KMT5B KRABD5 KRT33A KRT8 KRT86 KRTAP10-9 KRTAP21-1 KRTAP4-3 KRTAP4-8 KRTAP5-1 KRTAP5-3 KRTAP9-6 LAGE3
LAMTOR4 LARS2 LCE1F LCE2C LCE3A LCN6 LDB1 LGALS7B LGALS9B LIAS LIG1 LIN54 LIPT1 LSM12 LST1 MAP1LC3A MAP3K11 MBTD1 MBTPS2 MCMBP MEAF6 MED10 MED15 MED19 MEN1
METTL15 METTL17 MICOS10 MIMS1 MIOS MIPEP MLX MPV17L2 MRM2 MRM3 MRPL1 MRPL11 MRPL12 MRPL14 MRPL15 MRPL16 MRPL17 MRPL18 MRPL19 MRPL20 MRPL23 MRPL24 MRPL28 MRPL3 MRPL40
MRPL44 MRPL46 MRPL47 MRPL48 MRPL50 MRPL51 MRPL54 MRPL58 MRPL9 MRPS17 MRPS18B MRPS18C MRPS2 MRPS25 MRPS26 MRPS27 MRPS28 MRPS30 MRPS31 MRPS35 MRPS6 MRPS7 MRPS9 MSL1 MSX2
MTERF4 MTFMT MTG1 MTIF2 MTO1 MTRF1L MTRFR MUC20 NAA30 NABP2 NAF1 NAMPT NARS2 NASP NCOA6 NDE1 NDUFA1 NDUFA10 NDUFA13 NDUFA2 NDUFA3 NDUFA5 NDUFA6 NDUFA8 NDUFA9
NDUFAF3 NDUFAF4 NDUFAF7 NDUFB1 NDUFB11 NDUFB2 NDUFB4 NDUFB6 NDUFB8 NDUFC1 NDUFS1 NDUFS2 NDUFV1 NDUFV2 NEK1 NFU1 NGRN NIPBL NOA1 NRDC NSMCE1 NSMCE2 NSMCE4A NSUN4 NSUN5
NUP35 NUP58 NUTM2A NXT1 OGA OR2T2 OR4N2 OR9G1 OXSR1 PAQR6 PARL PARS2 PC PCM1 PCNX3 PDCD6 PDSS1 PDSS2 PEAR1 PET117 PEX11B PFAS PGLS PHF12 PIGH
PIK3CA PITRM1 PNKP POGZ POLG POLG2 POLR3D POM121 POT1 PPA2 PPIH PRB4 PRORP PRUNE1 PSMC3IP PTAR1 PTCD1 PTP4A2 PTTG1 QRSL1 RAC3 RANBP1 RARS2 RASGRP2 RB1CC1
RBM10 RBM4B RCC1L RCOR2 RELA REV3L RFC1 RFX5 RHOF RICTOR RMND1 RNASEK RPIA RPL13A RPL15 RPL21 RPL23A RPL35A RPL36A RPL6 RPL7L1 RPRD2 RPS10 RPS2 RPSA
RPUSD3 RPUSD4 RRN3 RSPH9 RTN4IP1 SAP130 SCG5 SCNM1 SCYL1 SDHAF2 SDHB SETDB1 SIGLEC11 SINHCAF SLC16A3 SLC20A1 SLC25A26 SLC25A38 SLC25A51 SLC2A1 SLC38A2 SLC3A2 SLC4A7 SLC7A5 SMG1
SMIM3 SMIM7 SNRPD3 SP1 SPAG5 SPDEF SPRR1A SPRR1B SSBP1 SSX5 STAG1 STN1 STRIP1 STX4 STXBP3 SUMO2 SUZ12 TADA3 TAF5L TAF6L TAFAZZIN TBC1D10C TCERG1 TDP2 TEAD3
TECR TEDC2 TEFM TEN1 TFAP2A TFAP2C THEM5 TIMM8A TIMMDC1 TKT TMEM11 TMEM230 TMEM242 TMEM41B TMX2 TNPO1 TOR2A TOX4 TRIT1 TRMT10C TRNAU1AP TRPS1 TRUB2 TSC22D2 TSPYL5
TUBB4B TUFM TYW1B UBA6 UBAP2L UBC UBE2S UBE4B UBR5 UMPS UQCR10 UQCRQ USE1 USP18 VCPIP1 VMA21 VOPP1 VPS4A VPS53 VPS54 WARS2 WDR26 WDR36 WDR70 XRCC2
YAP1 YME1L1 YPEL1 YWHAZ ZBTB7B ZC3H13 ZDHHC11 ZFC3H1 ZMYND8 ZNF217 ZNF273 ZNF593 ZNF91
